Organism: Homo sapiens
Source: Harmonizome dataset DisGeNET Gene-Phenotype Associations
Set type: phenotype
Association: gene-phenotype associations curated from genetic association studies
Measurement: genetic association by data aggregation from genome-wide association and other genetic association studies

Genes (53):
- GMPPB (GDP-mannose pyrophosphorylase B)
- CHRNA1 (cholinergic receptor nicotinic alpha 1 subunit)
- FKTN (fukutin)
- BICD2 (BICD cargo adaptor 2)
- DPAGT1 (dolichyl-phosphate N-acetylglucosaminephosphotransferase 1)
- POMGNT1 (protein O-linked mannose N-acetylglucosaminyltransferase 1 (beta 1,2-))
- LAMA2 (laminin subunit alpha 2)
- PLEC (plectin)
- DAG1 (dystroglycan 1)
- PYROXD1 (pyridine nucleotide-disulphide oxidoreductase domain 1)
- RYR1 (ryanodine receptor 1)
- CHKB (choline kinase beta)
- SELENON (selenoprotein N)
- ALG2 (ALG2 alpha-1,3/1,6-mannosyltransferase)
- MSTO1 (misato mitochondrial distribution and morphology regulator 1)
- SGCA (sarcoglycan alpha)
- CHRNE (cholinergic receptor nicotinic epsilon subunit)
- PNPLA8 (patatin like domain 8, phospholipase A2)
- SGCG (sarcoglycan gamma)
- SGCD (sarcoglycan delta)
- ORAI1 (ORAI calcium release-activated calcium modulator 1)
- POMGNT2 (protein O-linked mannose N-acetylglucosaminyltransferase 2 (beta 1,4-))
- ALG14 (ALG14 UDP-N-acetylglucosaminyltransferase subunit)
- HSPB8 (heat shock protein family B (small) member 8)
- PNPLA2 (patatin like domain 2, triacylglycerol lipase)
- MYPN (myopalladin)
- VMA21 (vacuolar ATPase assembly factor VMA21)
- TPM2 (tropomyosin 2)
- INPP5K (inositol polyphosphate-5-phosphatase K)
- POMT1 (protein O-mannosyltransferase 1)
- TRIM32 (tripartite motif containing 32)
- MUSK (muscle associated receptor tyrosine kinase)
- RAPSN (receptor associated protein of the synapse)
- DNA2 (DNA replication helicase/nuclease 2)
- SPEG (striated muscle enriched protein kinase)
- TTN (titin)
- SYNE1 (spectrin repeat containing nuclear envelope protein 1)
- ASAH1 (N-acylsphingosine amidohydrolase 1)
- BIN1 (bridging integrator 1)
- DOK7 (docking protein 7)
- COL6A1 (collagen type VI alpha 1 chain)
- GFPT1 (glutamine--fructose-6-phosphate transaminase 1)
- DMD (dystrophin)
- DPM3 (dolichyl-phosphate mannosyltransferase subunit 3, regulatory)
- TPM3 (tropomyosin 3)
- DNAJB6 (DnaJ heat shock protein family (Hsp40) member B6)
- POMK (protein O-mannose kinase)
- SGCB (sarcoglycan beta)
- TRAPPC11 (trafficking protein particle complex subunit 11)
- ACTA1 (actin alpha 1, skeletal muscle)
- TRPV4 (transient receptor potential cation channel subfamily V member 4)
- TK2 (thymidine kinase 2)
- CFL2 (cofilin 2)

Gene set: Gowers Sign
A phenomenon whereby patients are not able to stand up without the use of the hands owing to weakness of the proximal muscles of the lower limbs. (Human Phenotype Ontology, HP_0003391)
Link: https://www.disgenet.org/browser/0/1/0/C0234182
